organelle disassembly (GO:1903008)
Caenorhabditis elegans, WormEnrichr library GO Biological Process GeneRIF Predicted zscore

Set type: genes predicted for the term from their co-expression with genes already linked to it

Genes (200):
acs-13, acs-4, ain-2, atf-2, atf-7, atg-18, atln-1, atx-2, bath-40, bec-1, bris-1, btbd-10, C01F1.6, C33A11.2, cam-1, cap-1, car-1, cas-1, cbpl-1, ccr-4, cdc-25.2, cdc-42, cdk-12, ced-3, ceh-58,
cey-1, cey-2, cgh-1, chin-1, cnk-1, cnt-2, cpar-1, cpg-1, cpg-2, cpt-1, csk-1, cul-2, cye-1, dab-1, daz-1, dlg-1, dot-1.1, ebp-2, efa-6, egg-1, egg-2, egl-27, egl-46, epn-1, etr-1,
F13B12.6, F18C5.10, F20C5.6, F33E11.3, F38A5.2, F43D2.2, F53C11.5, F53F8.5, F56C9.10, fust-1, fzr-1, gfat-1, gfat-2, gld-1, gln-5, gmeb-1, gpb-1, gsp-1, gsp-2, H20J04.6, haps-1, hbl-1, hch-1, hda-1, hinf-1,
hmg-1.2, hmp-1, hrpr-1, htz-1, igcm-3, ima-3, ing-3, K01A2.3, K10C3.4, lact-5, lat-1, let-526, let-60, let-92, lgg-1, lin-23, lin-36, lin-45, lip-1, lst-4, M01B2.10, M04F3.5, M106.2, M142.5, M163.1,
max-2, mdh-1, mel-11, memi-3, mep-1, mesp-1, mex-1, mig-13, mtm-3, mys-2, nhl-2, nhr-46, nono-1, npp-7, ntl-2.1, ntl-9, nud-2, pcf-11, perm-2, pipp-4P, pis-1, pkn-1, pod-1, ppm-1.A, pqn-20,
pqn-53, pqn-59, puf-11, puf-3, pup-2, pygl-1, pygo-1, R02F2.1, R04D3.3, rab-1, rab-11.1, rab-5, rap-2, rbm-26, ret-1, rho-1, sam-10, sax-1, scav-2, sdn-1, skn-1, skr-19, skr-21, slfl-5, snx-3,
spk-1, sqv-2, src-1, swsn-1, T09B4.5, T19B4.5, T24D1.3, T26A8.4, T26C12.3, T28B8.1, tam-1, tbc-20, tlk-1, toca-1, toe-4, tres-1, trpp-1, tsct-2, tsg-101, ubc-20, ubxn-2, ubxn-3, unc-108, unc-120, unc-34,
unc-60, unc-84, vab-1, vbh-1, vps-32.1, W04A8.4, W04A8.6, W09D10.4, wdr-5.3, wip-1, xpo-1, Y17G7B.21, Y48G1C.12, Y50D7A.8, Y51F10.3, Y59C2A.3, Y73B3A.1, Y82E9BR.14, yop-1, ZC443.3, ZC513.7, zfp-1, zip-9, ZK484.3, ztf-13
